Organism: Homo sapiens
Source: Enrichr library HuBMAP ASCTplusB augmented 2022
Set type: marker genes of a cell type
Resource: https://hubmapconsortium.github.io/ccf-asct-reporter/

Genes (101):
- TRPM3 (transient receptor potential cation channel subfamily M member 3)
- KCNK10 (potassium two pore domain channel subfamily K member 10)
- CCR2 (C-C motif chemokine receptor 2)
- TBX20 (T-box transcription factor 20)
- CCK (cholecystokinin)
- CLEC19A (C-type lectin domain containing 19A)
- CDH9 (cadherin 9)
- CR1L (complement C3b/C4b receptor 1 like)
- ZIC5 (Zic family zinc finger 5)
- OTX1 (orthodenticle homeobox 1)
- PLLP (plasmolipin)
- H2BC26 (H2B clustered histone 26)
- GYPB (glycophorin B (MNS blood group))
- H2AC16 (H2A clustered histone 16)
- GLT1D1 (glycosyltransferase 1 domain containing 1)
- CNMD (chondromodulin)
- H3C11 (H3 clustered histone 11)
- GSX2 (GS homeobox 2)
- CFAP90 (cilia and flagella associated protein 90)
- CTD-2540L5.9
- DUSP15 (dual specificity phosphatase 15)
- H4C6 (H4 clustered histone 6)
- BMP7 (bone morphogenetic protein 7)
- H4C4 (H4 clustered histone 4)
- PLCG2 (phospholipase C gamma 2)
- RP1-34B20.21
- H2BC13 (H2B clustered histone 13)
- NDST4 (N-deacetylase and N-sulfotransferase 4)
- H1-3 (H1.3 linker histone, cluster member)
- CCDC177 (coiled-coil domain containing 177)
- AC060834.2
- PCDHB12 (protocadherin beta 12)
- H2AC20 (H2A clustered histone 20)
- DAPL1 (death associated protein like 1)
- OR7E28P (olfactory receptor family 7 subfamily E member 28 pseudogene)
- RAX (retina and anterior neural fold homeobox)
- H1-5 (H1.5 linker histone, cluster member)
- RP11-17G11.1
- RHAG (Rh associated glycoprotein)
- CRYM (crystallin mu)
- SLC35D3 (solute carrier family 35 member D3)
- H1-2 (H1.2 linker histone, cluster member)
- ZIC1 (Zic family zinc finger 1)
- PLXDC2 (plexin domain containing 2)
- H4C5 (H4 clustered histone 5)
- VAX1 (ventral anterior homeobox 1)
- SLC38A11 (solute carrier family 38 member 11)
- CALCB (calcitonin related polypeptide beta)
- HBE1 (hemoglobin subunit epsilon 1)
- H4C13 (H4 clustered histone 13)
- H2AC12 (H2A clustered histone 12)
- KLF1 (KLF transcription factor 1)
- H2AC17 (H2A clustered histone 17)
- LIX1 (limb and CNS expressed 1)
- ZIC2 (Zic family zinc finger 2)
- DACH2 (dachshund family transcription factor 2)
- H4C2 (H4 clustered histone 2)
- H2AC4 (H2A clustered histone 4)
- H2BC3 (H2B clustered histone 3)
- FOXB1 (forkhead box B1)
- RP11-697E2.10
- PAX6 (paired box 6)
- OTX2 (orthodenticle homeobox 2)
- C16orf82 (chromosome 16 open reading frame 82)
- CPAMD8 (C3 and PZP like alpha-2-macroglobulin domain containing 8)
- CCDC33 (coiled-coil domain containing 33)
- HMGCLL1 (3-hydroxy-3-methylglutaryl-CoA lyase like 1)
- KCNQ2 (potassium voltage-gated channel subfamily Q member 2)
- NEXMIF (neurite extension and migration factor)
- SIX6 (SIX homeobox 6)
- HBZ (hemoglobin subunit zeta)
- H2BC8 (H2B clustered histone 8)
- SHISA6 (shisa family member 6)
- H4C1 (H4 clustered histone 1)
- GYPA (glycophorin A (MNS blood group))
- WSCD2 (WSC domain sialate O sulfotransferase 2)
- SIX3 (SIX homeobox 3)
- H2AC8 (H2A clustered histone 8)
- H2BC11 (H2B clustered histone 11)
- NR2E1 (nuclear receptor subfamily 2 group E member 1)
- ELOA2 (elongin A2)
- ERICH5 (glutamate rich 5)
- CRABP1 (cellular retinoic acid binding protein 1)
- SLITRK3 (SLIT and NTRK like family member 3)
- OPTC (opticin)
- DIO3 (iodothyronine deiodinase 3)
- H2AC21 (H2A clustered histone 21)
- FOXG1 (forkhead box G1)
- IFIT1B (interferon induced protein with tetratricopeptide repeats 1B)
- STON2 (stonin 2)
- LHX2 (LIM homeobox 2)
- C11orf21 (chromosome 11 open reading frame 21)
- RBP1 (retinol binding protein 1)
- DEUP1 (deuterosome assembly protein 1)
- MAB21L2 (mab-21 like 2)
- VSX2 (visual system homeobox 2)
- U91328.2
- SOX2 (SRY-box transcription factor 2)
- JAKMIP1 (janus kinase and microtubule interacting protein 1)
- DSPP (dentin sialophosphoprotein)
- TMEFF2 (transmembrane protein with EGF like and two follistatin like domains 2)

Set: Semilunar Type 3 cell - Eye
